Organism: Mus musculus
Source: Alliance of Genome Resources disease annotations
Evidence codes: IEA electronic annotation

Associated genes (1):
- Fxyd2 (FXYD domain-containing ion transport regulator 2): implicated via orthology, IEA based on FXYD2 (Hsa)

Disease: renal hypomagnesemia 2
A hypomagnesemia characterized by autosomal dominant inheritance of hypomagnesemia due to renal magnesium loss that has material basis in heterozygous mutation in the FXYD2 gene on chromosome 11q23.
Identifier: DOID:0060885
Synonyms: autosomal dominant primary hypomagnesemia with hypocalciuria; FXYD2-RELATED CONDITION; HOMG2; magnesium loss, isolated renal; magnesium wasting, renal
Parent terms: is a primary hypomagnesemia; is a renal tubular transport disease
